Organism: Danio rerio
Source: ZFIN single-gene phenotypes, by affected structure or process
Aspect: biological process

Genes whose perturbation gives this phenotype (1):
- epb41b (erythrocyte membrane protein band 4.1b): (increased magnitude) epb41b<tm303c/tm303c> (AB) ZDB-PUB-021029-1

Phenotype: response to osmotic stress
Any process that results in a change in state or activity of a cell or an organism (in terms of movement, secretion, enzyme production, gene expression, etc.) as a result of a stimulus indicating an increase or decrease in the concentration of solutes outside the organism or cell.
Identifier: GO:0006970
Synonyms: osmotic response; osmotic stress response
Parent terms: is a response to stress; is a response to abiotic stimulus
